Organism: Caenorhabditis elegans
Source: Alliance of Genome Resources curated wild-type expression

Genes expressed here (2):
- elt-6 (Transcription factor elt-6): (Nematoda Life Stage, in situ reporter) PMID:11532911
- egl-18 (Putative transcription factor egl-18): (Nematoda Life Stage, in situ reporter) PMID:11532911

Structure: MSaaapap
embryonic cell
Identifier: WBbt:0006485
Parent terms: is a embryonic cell
